lens fiber cell apoptotic process
Macaca mulatta, Gene Ontology annotations

Any apoptotic process in a lens fiber cell. Lens fiber cells are elongated, tightly packed cells that make up the bulk of the mature lens in a camera-type eye.

Identifier: GO:1990086
Parent terms: is a epithelial cell apoptotic process
Aspect: biological process
Evidence codes: IEA electronic annotation

Genes annotated directly (1):
- SIX3 (SIX homeobox 3): involved in, IEA
